CGE_290, allen brain
Homo sapiens, Human Reference Atlas ASCT+B tables

Located in: cerebral cortex
Organ: allen brain
References: Siletti, Kimberly et al. 2022. "Transcriptomic diversity of cell types across the adult human brain." bioRxiv. https://doi.org/10.1101/2022.10.12.511898; https://doi.org/10.1101/2022.10.12.511898

Gene markers (3):
- CHRM2 (cholinergic receptor muscarinic 2)
- FLT1 (fms related receptor tyrosine kinase 1)
- VIP (vasoactive intestinal peptide)
